# pentose-phosphate shunt, oxidative branch

Organism: Drosophila melanogaster
Source: Gene Ontology annotations
Aspect: biological process
Evidence codes: IBA biological aspect of ancestor; IDA direct assay; IMP mutant phenotype

The branch of the pentose-phosphate shunt which involves the oxidation of glucose 6-P and produces ribulose 5-P, reduced NADP+ and carbon dioxide (CO2).

Genes annotated directly (3):
- Zw (Zwischenferment): involved in, IMP PMID:28132818; IMP PMID:4149211; IBA
- Pgls (6-phosphogluconolactonase): involved in, IDA PMID:105716; IBA
- Pgd (Phosphogluconate dehydrogenase): involved in, IMP PMID:817945; IBA

Identifier: GO:0009051
Synonyms: oxidative branch, pentose pathway; oxidative pentose phosphate pathway; pentose phosphate pathway, oxidative branch; pentose phosphate shunt, oxidative branch; pentose-phosphate pathway, oxidative branch
Parent terms: is a NADPH regeneration; is a carbohydrate derivative metabolic process; part of pentose-phosphate shunt
